Organism: Homo sapiens
Source: Enrichr library ARCHS4 TFs Coexp
Set type: genes whose expression correlates most with the named gene across public RNA-seq samples
Resource: http://amp.pharm.mssm.edu/archs4

Genes (299):
NBPF5P, RP11-88I21.1, KIF3A, PATE1, UBE2G1, MRS2, LEUTX, CBLN2, BIK, AURKC, ZNF534, SSX4B, ZNF385B, ZSCAN5B, HNRNPCL1, PRAMEF11, MEIS2, RFPL4B, ZNF204P, PDPN, LCN10, UNC93A, ABCC6P1, RBM46, HSPD1P3,
OR4N2, YPEL2, SOCS4, CENPA, ZBTB24, SRPK2, ZNF716, TAFA1, MROH8, STXBP6, BX842568.2, DDIAS, MBD3L2, PRAMEF9, PRAMEF26, BANF1P1, RP11-257K9.8, FAM151A, GPR17, CCT4, TRIM6, KHDC1L, FOXR1, FBXO45, CLPSL2,
RTL9, DNAJC15, RPS3AP54, BEND3, LCN6, ETV4, DAZL, CLP1, RSPH10B, PRSS58, CTC-412M14.6, AC010150.1, RP5-1174J21.2, RP11-402P6.15, PPP1R2P6, TENT5B, ZNF582, BTBD9, CASK, ZFP42, HOXA1, KLHL10, ARGFX, MTND6P3, RP5-928E24.4,
ZC3H15, RP11-141O19.1, DPPA3P2, MAJIN, AC006042.8, OOSP2, MATR3, AL135745.1, ZSCAN4, CCDC178, TRIM75, KRT8P14, UBN2, ZNF705A, MPZL3, RUMY2, PRAMEF14, LUZP4, CTD-2021A8.2, DPPA3, PLPPR1, PPARGC1A, KAT7, ERAS, PITX2,
BMPER, NUFIP1, TUBB8P8, CCNE1, NANOGNB, HORMAD1, CTD-2336H13.1, ZNF597, SNX24, IL17B, ZIM3, PRAMEF15, P2RX7, ADAM7, ZNF679, CPEB3, SPMIP9, PRAMEF8, NTMT2, RAB39A, CTB-25J19.1, TNR, DUXB, SERTAD1, GATA6,
NLRP9, SIRT2, RP11-165N19.2, AC008810.1, CTAGE8, RP11-697E2.7, DEFB119, TPRX1, SIAH1, SALL4P7, RP11-554D14.4, BTN1A1, RUMY4, ZNF137P, PRAMEF22, CEBPZ, BPIFB9P, TPRX2, HNRNPCL2, NPIPA2, PRDX3P2, AC079355.1, ARL4D, PRAMEF6, NAP1L3,
RSPO4, MFSD2A, SIM1, MTCO3P43, TPTE, NOL9, RP4-800M22.1, PRAMEF5, FAM162B, RP11-434I12.5, RP11-1217F2.22, RAB5A, SYT16, DUXA, CCT6A3P, CTD-2537I9.19, TAF5, SNAI1P1, SSX2B, RP11-341D18.2, KRT223P, PRAMEF17, RGS17, ZNF587, AC005682.6,
PDCL3, AC009022.1, PRAMEF25, PRAMEF12, ZNF365, KBTBD6, RP11-432M8.17, GLDC, UTP6, ZNF613, RP11-367O10.1, APOL5, GINS3, RP11-561N12.2, PHF13, PRAMEF18, GIP, RP11-126O22.1, DUX4L9, ZCCHC14, UQCC4, TEX19, KLF17, SYAP1, SERTAD4,
PHB1P6, CSTF2, CDCA2, HSF5, SOX15, TAS1R1, SPG7, HNRNPCL4, DPPA2, RAB43P1, SPAG11A, RP11-578F21.1, TGIF2, MKRN4P, CPEB1, UBE2Q2, PKD1L1, ELSPBP1, HNRNPCL3, SSX2, DPRX, DMRTB1, PRAMEF27, C1DP2, POU5F1,
EPHA8, CCNB1, RNF215, RP11-20I20.1, DEFB118, BRD7P2, LCN12, ZNF670, KHDC1P1, NRK, LCN8, PRAMEF19, TAFA3, TRIM53AP, DDX43, RP11-265D19.6, RP13-492C18.2, TEDDM1, RP11-216L13.16, CTD-2285G11.1, KHDC3L, HJURP, ZNF296, CTB-162E12.1, FGB,
CYP4F32P, ATP6V0A4, PRAMEF4, PKMP3, BRDT, AC078899.3, BECN2, PRAMEF20, PRPS1P2, SACK1D, ALG1L15P, BEND4, ZNF735, SPAG11B, HNRNPA3P5, RP11-792A8.1, CENPVL1, NAA11, ZNF280A, HDGFL1, B3GNT7, DHRS3, ZNF727, PTGR3, FAM133A,
TAF4B, DSG4, CCNA2, PKD1L3, SMIM10L2A, ATP1B3P1, BX255923.2, TMEM92, CCNB2, NANOS3, HYLS1, RP11-69M1.3, GDPD4, RP11-1137G4.4, TRIM60, RPL17P49, RBMY1A1, RNASE13, HMMR, YY1, CFAP58, SLC6A5, SSX4, ZNF723

Gene set: ZNF705D human tf ARCHS4 coexpression
